Stellate Cell Liver Mouse
Mus musculus, Enrichr library CellMarker 2024

Set type: marker genes of a cell type
Resource: http://bio-bigdata.hrbmu.edu.cn/CellMarker/

Genes (10):
- Des (desmin)
- Ecm1 (extracellular matrix protein 1)
- Hhip (Hedgehog-interacting protein)
- Ldb2 (LIM domain binding 2)
- Lrat (lecithin-retinol acyltransferase (phosphatidylcholine-retinol-O-acyltransferase))
- Pdgfrb (platelet derived growth factor receptor, beta polypeptide)
- Prnp (prion protein)
- Reln (reelin)
- Rgs5 (regulator of G-protein signaling 5)
- Vcl (vinculin)
